Organism: Mus musculus
Source: miEAA, GO Annotations indirect mature

microRNAs (7):
- mmu-miR-582-5p
- mmu-miR-466p-3p
- mmu-miR-5098
- mmu-miR-124-3p
- mmu-miR-466c-3p
- mmu-miR-139-5p
- mmu-miR-466b-3p

microRNA set: nuclear protein quality control by the ubiquitin-proteasome system (GO:0071630)
